Organism: Homo sapiens
Source: Harmonizome dataset Pathway Commons Protein-Protein Interactions
Set type: interacting protein
Association: protein-protein associations from low-throughput or high-throughput protein-protein interaction data
Measurement: association by data aggregation

Genes (3):
- PRKCA (protein kinase C alpha)
- TDP2 (tyrosyl-DNA phosphodiesterase 2)
- TBL1X (transducin beta like 1 X-linked)

Set: DLX3
distal-less homeobox 3. Many vertebrate homeo box-containing genes have been identified on the basis of their sequence similarity with Drosophila developmental genes. Members of the Dlx gene family contain a homeobox that is related to that of Distal-less (Dll), a gene expressed in the head and limbs of the developing fruit fly. The Distal-less (Dlx) family of genes comprises at least 6 different members, DLX1-DLX6. Trichodentoosseous syndrome (TDO), an autosomal dominant condition, has been correlated with DLX3 gene mutation. This gene is located in a tail-to-tail configuration with another member of the gene family on the long arm of chromosome 17. Mutations in this gene have been associated with the autosomal dominant conditions trichodentoosseous syndrome and amelogenesis imperfecta with taurodontism. [provided by RefSeq, Jul 2008] (NCBI Entrez Gene Database, 1747)
Link: http://www.ncbi.nlm.nih.gov/gene/1747
